Organism: Homo sapiens
Source: DGIdb

Targets (16):
- NSD2 (nuclear receptor binding SET domain protein 2): DTC
- PLK1 (polo like kinase 1): DTC
- DUSP3 (dual specificity phosphatase 3): DTC
- SMAD3 (SMAD family member 3): DTC
- APAF1 (apoptotic peptidase activating factor 1): DTC
- GMNN (geminin DNA replication inhibitor): DTC
- POLI (DNA polymerase iota): DTC
- PAX8 (paired box 8): DTC
- IDH1 (isocitrate dehydrogenase (NADP(+)) 1): DTC
- PTPN7 (protein tyrosine phosphatase non-receptor type 7): DTC
- PTPN22 (protein tyrosine phosphatase non-receptor type 22): DTC
- TARDBP (TAR DNA binding protein): DTC
- ATG4B (autophagy related 4B cysteine peptidase): DTC
- USP1 (ubiquitin specific peptidase 1): DTC
- POLH (DNA polymerase eta): DTC
- ATXN2 (ataxin 2): DTC

Compound: GNF-PF-159
